Dendritic Cell Bone Marrow Human
Homo sapiens, Enrichr library CellMarker 2024

Set type: marker genes of a cell type
Resource: http://bio-bigdata.hrbmu.edu.cn/CellMarker/

Genes (11):
CD1C CD40 CD80 CD86 CLEC9A IRF7 IRF8 LAMP3 LGALS13 PDCD1LG2 PTPRC
